# malonyl-CoA synthetase activity

Organism: Xenopus tropicalis
Source: Gene Ontology annotations
Aspect: molecular function
Evidence codes: IEA electronic annotation

Catalysis of the reaction: malonate + ATP + coenzyme A = malonyl-CoA + AMP + diphosphate.

Genes annotated directly (1):
- acsf3 (acyl-CoA synthetase family member 3): enables, IEA

Identifier: GO:0090409
Parent terms: is a CoA-ligase activity
